Cell type: Fibroblast, Kidney, Corticotroph tumor
Species: Homo sapiens
Database: CellMarker 2.0
Cell Ontology: CL:0000057
Papers: A human ACTH-secreting corticotroph tumoroid model: Novel Human ACTH-Secreting Tumor Cell in vitro Model. EBioMedicine 2021 (PMID 33773184)
Tissue: Kidney
Condition: Corticotroph tumor

Marker genes (8):
- ACTA2 (actin alpha 2, smooth muscle): experiment (PMID 33773184)
- COL1A1 (collagen type I alpha 1 chain): experiment (PMID 33773184)
- COL1A2 (collagen type I alpha 2 chain): experiment (PMID 33773184)
- COL25A1 (collagen type XXV alpha 1 chain): experiment (PMID 33773184)
- FN1 (fibronectin 1): experiment (PMID 33773184)
- MYLK (myosin light chain kinase): experiment (PMID 33773184)
- PDGFRB (platelet derived growth factor receptor beta): experiment (PMID 33773184)
- THY1 (Thy-1 cell surface antigen): experiment (PMID 33773184)
